# arrhythmogenic biventricular cardiomyopathy

Organism: Mus musculus
Source: Alliance of Genome Resources disease annotations
Evidence codes: IEA electronic annotation

An intrinsic cardiomyopathy characterized by hypokinetic, non-dilated, fibrotic or fibrofatty replacement in both the left and right ventricular myocardium, with ventricular arrhythmias with left and right bundle branch block patterns.

Associated genes (1):
- Pln (phospholamban): implicated via orthology, IEA based on pln1 (Dre)

Identifier: DOID:0070535
Synonyms: biventricular ACM
Parent terms: is a intrinsic cardiomyopathy
